Organism: Homo sapiens
Source: Human Phenotype Ontology gene annotations

Genes with this phenotype in their diseases (6):
- CHST11 (carbohydrate sulfotransferase 11): osteochondrodysplasia, brachydactyly, and overlapping malformed digits (OMIM:618167, 7/10)
- FGF9 (fibroblast growth factor 9): multiple synostoses syndrome 3 (OMIM:612961, very rare)
- FGFR1 (fibroblast growth factor receptor 1): Jackson-Weiss syndrome (OMIM:123150, 1/6); Pfeiffer syndrome type 1 (ORPHA:93258, very frequent)
- FGFR2 (fibroblast growth factor receptor 2): Jackson-Weiss syndrome (OMIM:123150, 1/6); Pfeiffer syndrome type 3 (ORPHA:93260, very frequent); Pfeiffer syndrome type 1 (ORPHA:93258, very frequent); 1 more
- HOXA13 (homeobox A13): hand-foot-genital syndrome (OMIM:140000, 11/11); Hand-foot-genital syndrome (ORPHA:2438, frequent)
- MED16 (mediator complex subunit 16): Guillouet-Gordon syndrome (OMIM:621220, 1/1)

Phenotype: Hallux varus
Medial deviation of the great toe owing to a deformity of the great toe joint causing the hallux to deviate medially.
Identifier: HP:0008080
Synonyms: Hitchhiker hallux; Hyperabducted big toe; Medially deviated halluces
Parent terms: is a Deviation of the hallux
